twitch skeletal muscle contraction
Homo sapiens, Harmonizome dataset GO Biological Process Annotations 2025

A process in which force is generated within twitch skeletal muscle tissue, resulting in a change in muscle geometry. Force generation involves a chemo-mechanical energy conversion step that is carried out by the actin/myosin complex activity, which generates force through ATP hydrolysis. The twitch skeletal muscle responds to neurostimulations with a contraction followed by a relaxation. (Gene Ontology, GO_0014721)

Link: http://amigo.geneontology.org/amigo/term/GO:0014721
Set type: biological process
Association: gene-biological process associations from curated gene annotations
Measurement: association by literature curation

Genes (2):
SYNM TNNT1
